Organism: Danio rerio
Source: FishEnrichr library GO Biological Process 2018
Set type: genes annotated to a Gene Ontology biological process

Genes (10):
tbx6 mstnb carm1 klhl41b mespba ripply1 atoh8 prmt5 mespbb uqcc2

Set: regulation of skeletal muscle tissue development (GO:0048641)
